Relations of Homo sapiens SERPINA6 in MSigDB transcription factor motif sets, through Pathway Commons

SERPINA6 has its expression controlled by FOXA1; FOXO4; HNF1A.